Organism: Homo sapiens
Source: miEAA, miRPathDB GO Biological process mature

microRNAs (36):
- hsa-miR-125b-1-3p
- hsa-miR-130a-3p
- hsa-miR-138-5p
- hsa-miR-145-5p
- hsa-miR-146a-5p
- hsa-miR-148a-3p
- hsa-miR-148b-3p
- hsa-miR-152-3p
- hsa-miR-153-3p
- hsa-miR-155-3p
- hsa-miR-181a-5p
- hsa-miR-181c-5p
- hsa-miR-182-5p
- hsa-miR-18a-5p
- hsa-miR-196b-5p
- hsa-miR-199a-5p
- hsa-miR-19a-3p
- hsa-miR-200a-3p
- hsa-miR-200c-3p
- hsa-miR-204-5p
- hsa-miR-205-5p
- hsa-miR-206
- hsa-miR-21-5p
- hsa-miR-215-5p
- hsa-miR-22-3p
- hsa-miR-27a-5p
- hsa-miR-34a-5p
- hsa-miR-34c-5p
- hsa-miR-429
- hsa-miR-448
- hsa-miR-449a
- hsa-miR-451a
- hsa-miR-452-5p
- hsa-miR-518c-3p
- hsa-miR-541-5p
- hsa-miR-543

microRNA set: negative regulation of growth
